Organism: Homo sapiens
Source: Enrichr library Reactome Pathways 2024
Set type: genes taking part in a curated pathway
Resource: https://reactome.org/download-data

Genes (13):
- XRCC4 (X-ray repair cross complementing 4)
- XRCC6 (X-ray repair cross complementing 6)
- SGTA (small glutamine rich tetratricopeptide repeat co-chaperone alpha)
- GAG-POL
- HMGA1 (high mobility group AT-hook 1)
- VIF
- VPR
- PSIP1 (PC4 and SRSF1 interacting protein 1)
- REV
- BANF1 (barrier to autointegration nuclear assembly factor 1)
- GAG
- XRCC5 (X-ray repair cross complementing 5)
- LIG4 (DNA ligase 4)

Set: 2-LTR Circle Formation
